Gene list: ptpn14
Organism: Homo sapiens
Source: Harmonizome dataset GeneRIF Biological Term Annotations
Set type: biological term
Association: gene-biological term associations from literature-supported statements describing functions of genes
Measurement: association by literature curation
protein tyrosine phosphatase, non-receptor type 14. The protein encoded by this gene is a member of the protein tyrosine phosphatase (PTP) family. PTPs are known to be signaling molecules that regulate a variety of cellular processes including cell growth, differentiation, mitotic cycle, and oncogenic transformation. This PTP contains an N-terminal noncatalytic domain similar to that of band 4.1 superfamily cytoskeleton-associated proteins, which suggested the membrane or cytoskeleton localization of this protein. It appears to regulate lymphatic development in mammals, and a loss of function mutation has been found in a kindred with a lymphedema-choanal atresia. [provided by RefSeq, Sep 2010] (NCBI Entrez Gene Database, 5784)

Genes (6):
- ACVRL1 (activin A receptor like type 1)
- EPHB2 (EPH receptor B2)
- LATS1 (large tumor suppressor kinase 1)
- PTPN14 (protein tyrosine phosphatase non-receptor type 14)
- WWC1 (WW and C2 domain containing 1)
- YAP1 (Yes1 associated transcriptional regulator)
